THAP2 (THAP domain containing 2)
Homo sapiens, ChEA3 tissue library, hematopoietic

Content: genes co-expressed with the factor in samples of this tissue

Co-expressed genes (300):
RP11-589C21.2 KRTAP4-5 TRAPPC2P4 RP11-119F7.6 RP11-321E2.11 OR5D2P RPS29P13 CYCSP41 RP11-701B6.1 AKAP8P1 AC005539.2 RP11-686D22.2 RP3-497J21.1 OR10AE3P HYAL6P TTC21B FABP12 CDC42EP3 PLAC9 BTF3P15 CH17-125A10.1 CXADRP1 RP11-170N16.2 GCHFR RP11-163O19.10
OR5J2 MTND4P20 MRPS35P3 TBC1D2B RP11-528A4.3 GSG1L2 RP11-325K19.6 CDK11B RP11-395G17.1 TCEA1P1 CPO AC010412.1 AC022405.1 RCVRN MNT RSAD1 OR5J7P RP11-419L20.2 RP11-294C11.7 BTG4 GAPDHP26 DPRXP5 IL17REL OTOG RP11-349G13.1
AC073869.2 FAR1 TRBV5-6 OR2M1P RP11-492O8.1 MTND1P33 SCNM1 RP11-507M3.1 DGKQ BECN1 DNAAF9 NOTCH2 TADA2B GLRXP1 KRT8P13 FADS2B LINC02881 PAX7 DUSP2 NOD2 ALG1L11P SERPINB9 AC009238.6 CTB-113I20.1 RP11-488C13.1
RPL30P12 PKMP3 RHBDF2 PSMC1P11 RP11-397E7.2 TNF KRT3 RP11-455B2.9 GLDCP1 RPS17P13 TRBJ1-1 RP11-259P15.4 GS1-388B5.5 OR2M5 MYH2 DIRC3 RP11-622C24.1 OR4K5 TAF9BP2 FAM162B RTN3P1 PI4K2B BRWD1P1 CCL4 RAB43
TDRD7 AC004987.9 AC069063.2 SLC25A11 ZNF304 RP11-750I4.2 ZNF92 NUDT19P5 RP11-606P2.1 PAK5 RP11-144O23.22 MRPS14 TNFSF14 AC069513.1 YES1 PCDHB17P AC012671.2 ISL2 CTD-2021A8.3 RP11-736K12.1 RP11-180P8.4 SNF8 TCEAL1 TRAV22 CACNA1S
SMKR1 RP1-172N19.4 FOXN4 PRMT6 NPM1P2 WDR87 WDR27 ACSL4 NBPF12 CLDN22 VN1R12P CYP4F12 RP11-797J4.1 RPS23P6 RP11-618P13.1 RP11-21G15.1 CLN3 AC004985.12 RIOX2 LONRF2P2 PARP4P1 XCL2 SYCP2L NECAB2 GUCY1A1
HNRNPA1P69 LGALS9B CPVL ADNP RP11-96C23.12 POFUT4 AACSP1 SRP54 SNRNP27 GSG1 SPHKAP RPL32P3 DAND5 MTX1 P2RX6 CASKIN2 RPSAP53 CCM2L MGAT4EP DADB-127H9.10 SNX24 CTD-2309H9.4 ENPP7P7 IMPG1 RP11-478H16.1
TRIM64 TRBJ2-4 RSL24D1P11 GZMH PANX2 TRBV7-3 ZDHHC11B RP1-206D15.5 TRIM64B AC126544.4 B4GALT4 DUX4L13 CLDN18 GPATCH8 MYRIP IGF1R TRIM53BP RP11-483G21.3 RP11-1094M14.7 TRIM62 COPS2 TRA2A RPL23AP76 MYG1 ST13P21
RPS5P7 SAR1AP3 KCNJ8 ELOVL7 PCDHB14 SEC63 FOXO3 GAPDHP24 LINC00328-2P RAD51AP2 RP11-241I20.5 RP11-173G21.1 SLC24A4 RP5-1189B24.1 CLCN1 NFIL3 FAM153CP RP1-73A14.1 LTA BNIP3P26 PHLPP1 DDX43P2 TMSB4XP2 RP3-468K18.7 RP11-53M11.5
HADHAP1 RP11-822E23.6 MS4A5 SLAIN1 RP11-708J19.3 DAMA-236L13.20 OR2Z1 CEP295 CTD-2583A14.9 CTD-3145H4.1 ZNF300P1 CEP57L1P1 MS4A8 COL11A2 CD59 MRPS21P6 ZNF180 STXBP6 ATP6V1G1P4 CTC-571O20.1 STX8 TP53INP1 RPS4XP9 LRRC46 MMP13
B3GAT3P1 ACTR1A COPS9 HMGB3P11 RPS27P1 GPR108 ACKR4 PWP2 AL008723.1 RP11-452D2.2 RFPL1 NFXL1 PLEKHH1 KMT5B RP11-435I10.5 KRCC1 RP11-163E9.1 CBX3P1 RP4-562J12.1 OVOL3 NEMF KCTD21 JAKMIP2 NPM1P38 RABGGTA
RPS11P1 DOCK11P1 RP11-290P14.2 NT5C3A CTD-3006G17.2 FKBP4P1 TSLIG2 CTD-2553L13.7 ARL14EPL CTD-2522E6.4 KRT18P25 AC097359.2 LILRA6 PSAT1P4 KLHL24 TPRKBP2 GATM RHOH FAM228A RP11-713H12.1 ABCG5 SMARCD3 CAPN6 GAPDHP68 IL1RN
